negative regulation of netrin-activated signaling pathway
Caenorhabditis elegans, Gene Ontology annotations

Any process that stops, prevents or reduces the frequency, rate or extent of netrin-activated signaling pathway.

Identifier: GO:1902842
Synonyms: down regulation of netrin signaling pathway; down regulation of netrin-activated signal transduction pathway; down regulation of netrin-activated signaling pathway; down regulation of netrin-activated signalling pathway; down regulation of netrin-mediated signaling pathway; down-regulation of netrin signaling pathway
Parent terms: is a negative regulation of signal transduction; is a regulation of netrin-activated signaling pathway
Regulates: negatively regulates netrin-activated signaling pathway
Aspect: biological process
Evidence codes: IGI genetic interaction

Genes annotated directly (1):
- pvf-1 (Platelet-derived growth factor (PDGF) family profile domain-containing protein): involved in, IGI with unc-6 PMID:24004945
